# Aplasia/Hypoplasia of the capital femoral epiphysis

Organism: Homo sapiens
Source: Human Phenotype Ontology gene annotations

Absence or underdevelopment of the proximal epiphysis of the femur.

Genes with this phenotype in their diseases (1):
- COL11A2 (collagen type XI alpha 2 chain): otospondylomegaepiphyseal dysplasia, autosomal recessive (OMIM:215150)

Further genes annotated to more specific terms (18):
ADAMTSL2, CANT1, CDC6, CHST3, COG1, COL2A1, COMP, DYM, EXTL3, GLB1, HS2ST1, IFT140, KIF22, MATN3, PIK3C2A, PLOD3, SMARCAL1, TRAPPC2

Identifier: HP:0005003
Synonyms: Absent/small end part of innermost thighbone; Absent/underdeveloped end part of innermost thighbone
Parent terms: is a Abnormality of the epiphysis of the femoral head; is a Absent epiphyses
Child terms with annotated genes: Hypoplasia of the capital femoral epiphysis (18)
